# NURF complex

Organism: Xenopus tropicalis
Source: Gene Ontology annotations
Aspect: cellular component
Evidence codes: IBA biological aspect of ancestor; IEA electronic annotation

An ISWI complex that contains an ATPase subunit of the ISWI family (SNF2L in mammals), a NURF301 homolog (BPTF in humans), and additional subunits, though the composition of these additional subunits varies slightly with species. NURF is involved in regulation of transcription from TRNA polymerase II promoters.

Genes annotated directly (2):
- bptf (bromodomain PHD finger transcription factor): part of, IEA; IBA
- bacc1 (BPTF associated chromatin complex component 1): part of, IBA

Identifier: GO:0016589
Synonyms: nucleosome remodeling factor complex
Parent terms: is a ISWI-type complex
